# cerebral creatine deficiency syndrome 1

Organism: Homo sapiens
Source: DISEASES (Jensen lab), knowledge channel; confidence from 1 to 5

A cerebral creatine deficiency syndrome that is characterized by mental retardation, severe speech delay, behavioral abnormalities and seizures, has material basis in mutation in the SLC6A8 gene on chromosome Xq28.

Genes annotated directly (1):
- SLC6A8 (solute carrier family 6 member 8): confidence 5, MedlinePlus

Identifier: DOID:0050800
Synonyms: CCDS1; creatine deficiency syndrome 1; creatine deficiency, X-linked; creatine transporter defect; creatine transporter deficiency; SLC6A8-related creatine transporter deficiency
Parent terms: is a cerebral creatine deficiency syndrome; is a Metabolic Brain Diseases, Inborn; is a X-Linked Intellectual Developmental Disorders
